MITF (melanocyte inducing transcription factor)
Homo sapiens, ChEA3 tissue library, lung

Content: genes co-expressed with the factor in samples of this tissue

Co-expressed genes (300):
MPP1, TM6SF1, SH3BGRL, MFSD1, TMEM140, MARCHF2, LIMS1, P2RX1, BTK, NCOA4, LEPROT, CLEC1B, ATL1, FRMD3, NFE2, SNN, GMPR, ALOX12, RP11-1180F24.1, TMEM91, GGTA1P, DAPP1, CMTM5, GP6, RGS6,
ARHGAP18, ACRBP, SELP, TREML1, PARVB, CA2, MPIG6B, GATA1, ITGA2B, TBXAS1, PIP4P2, CFAP161, PPBP, AC007906.1, GFI1B, SMIM5, SNCA, HACD4, RGS18, GP1BA, DYTN, CAVIN2, PTCRA, RP11-578F21.9, CXCR2P1,
RGS10, PF4, NAT8B, CETP, MAP3K7CL, LY6G6F, GNG11, P2RY12, MTFR1L, GUCY1B1, EMC3, CABP5, FERMT3, AKAP19, SNAP23, CPQ, PTP4A2P2, RUFY1, RP3-370M22.8, CPNE5, SCGB1C2, ARHGAP6, RP11-544M22.13, EFHC2, METTL21EP,
WHAMMP2, PVALB, SPX, RAB4A, ANKRD55, AQP10, SMIM3, KLHDC8B, SCGB1C1, DDX11L2, PCP2, HBQ1, PLA2G12A, GPX1, PPBPP2, FAXDC2, TMEM40, SPDYC, ENKUR, MED12L, RAB11A, GP9, KIF28P, TUBB1, FKBP1B,
DAB2, BEND2, RSPH14, GRAP2, SKAP2, WBP2, PSTPIP2, MLH3, TRPC2, ADIPOR1, PADI4, AP000705.8, CLEC12A, ZNF271P, TRIM58, ACCSL, MINDY1, NT5C3A, RSU1, CRYL1, TAL1, BANK1, SEPTIN4, PLEKHA8P1, TUBA8,
SLFN14, VAMP7, ACSBG1, GLYATL1P2, RP11-550F7.1, TANGO2, GCSAML, LYPLAL1, ARL15, MTHFD2L, MFSD2B, RP11-142C4.5, CTSA, MAX, XK, HEMGN, GLYATL1P1, NT5M, CTD-3214H19.16, PTGS1, SLC18A2, TRAPPC3L, DDX11L9, LOXHD1, ZNF185,
ESAM, LAMTOR1, LY6G6D, XPNPEP1, INKA1, RAB31, RIOK3, DNM3, STMP1, LGALS12, PF4V1, STON2, CAMTA1, ITGB3, MIR1199, GPR55, CCT6A3P, GRB14, MMD, MORC1, PRKAR2B, ZNF438, RRM2P3, MTPN, SNX3,
RNF11, TRBV7-5, CYB5R1, AGBL5, TMEM185A, EGF, TNNC2, CNST, LIPC, DDX11L16, ARPC1B, ELOVL7, NRGN, TSPAN33, RP11-142C4.4, TRIM40, STXBP2, H1-6, GNAZ, SBSPON, THEM5, CDH20, GET1, RAB32, TLR5,
PGRMC1, GASK1A, KIF2A, XIRP2, MFAP3L, TCTA, DAMA-236L13.19, NCBP2L, UGT2B28, ST3GAL3, SH3TC2, SVIP, CLU, CTC-435M10.3, MCTP1, GNB5, GSTA6P, SUCNR1, ILK, ZNF542P, CLCN4, GABARAPL2, GP5, VN1R110P, RAB37,
PTPN18, TMEM50A, ZMYND12, MLC1, SEC14L5, TP53TG3D, TXNL4B, DDX11L1, ASS1P1, LY6G5C, OST4, PDZK1IP1, STX11, SLC24A3, TMCC2, SH3BGRL2, PCNP, SCN1B, PDLIM1, MOB3C, FAM81B, YWHAH, LAMP5, EHD3, DMTN,
NEXN, XXBAC-BPG32J3.20, CRBN, DGKG, LOXL3, OR2B6, TMC3, M1AP, NMNAT3, TBXA2R, DDX11L10, AP1S2, SLC8A3, ANKDD1B, HTR2A, GNG8, MPL, LSMEM1, JSRP1, MYZAP, PGBD4P1, CATSPER1, PRUNE1, TSPAN2, NPL,
CCT6A2P, CDC14B, AVPR1A, NDUFAF3, PDCD10, PXT1, HIGD1A, C12orf76, NDUFA5, PLAAT1, NIPSNAP3B, TRAPPC1, MTRF1L, HPSE, OR2B2, UIMC1, CAPN11, OAZ1, RDH11, RP11-798K23.5, PCGF5, DERA, CHRNA2, ZFAND1, PCYT1B
